# Other deficiency anemia

Organism: Homo sapiens
Source: Enrichr library PheWeb 2019
Set type: genes mapped to variants associated with a trait
Resource: http://pheweb.sph.umich.edu/

Genes (10):
- C7orf33 (chromosome 7 open reading frame 33)
- CARD6 (caspase recruitment domain family member 6)
- COG3 (component of oligomeric golgi complex 3)
- CXXC4 (CXXC finger protein 4)
- EPHB1 (EPH receptor B1)
- GBE1 (1,4-alpha-glucan branching enzyme 1)
- MCTP2 (multiple C2 and transmembrane domain containing 2)
- RASSF2 (Ras association domain family member 2)
- RWDD4 (RWD domain containing 4)
- SLC14A2 (solute carrier family 14 member 2)
